# U5 snRNA binding

Organism: Homo sapiens
Source: Gene Ontology annotations
Aspect: molecular function
Evidence codes: IBA biological aspect of ancestor; IDA direct assay; IEA electronic annotation

Binding to a U5 small nuclear RNA (U5 snRNA).

Genes annotated directly (3):
- C9orf78 (chromosome 9 open reading frame 78): enables, IDA PMID:35241646
- EFTUD2 (elongation factor Tu GTP binding domain containing 2): enables, IBA
- PRPF8 (pre-mRNA processing factor 8): enables, IEA

Identifier: GO:0030623
Parent terms: is a snRNA binding
